Organism: Homo sapiens
Source: ENCORI (starBase), predicted sites supported by Argonaute CLIP-seq

Targets (109):
ADAMTS9, ADAR, ADCY7, AEN, ANK3, ANPEP, AP2M1, ARHGAP32, ASPH, AXIN1, AXIN2, BEND4, BICC1, BMP2, BMPR2, C19orf47, CAPN10, CAVIN1, CDC42SE1, CDH1, CDK5, CDT1, CHAF1B, CITED4, CLUH,
CNTROB, CPEB3, CRTC1, CTSB, CTSD, CYB561, DENND1A, DGCR2, DIAPH1, DIRAS1, E2F2, EMC10, EMP2, EPN2, ESYT2, FBXO31, FEM1A, FOXC1, FZD5, GLRX2, GNPTAB, GON4L, GSAP, HES7, HSPG2,
ID4, IER2, IER5, IGDCC3, JADE1, KDM2A, LIMCH1, LPCAT1, MIDEAS, MKI67, MPZL1, NCS1, NET1, NLGN3, NOS3, OXCT1, PBX1, PDXP, POGLUT3, POMT2, POU3F3, PPP1R16A, PRMT2IP, PROSER3, PTPRS,
PYCR2, RABL6, RBM42, RNF166, RPS15, RYR2, SBF1, SCAMP5, SETD5, SHC1, SLFN5, SMPD3, SPEN, SRCAP, SRPX, SRRM2, TBC1D17, TBC1D9B, TCF7L2, TET3, TGFB1, TPP1, TRIM52, TULP4, ULK1,
USP31, WDR26, WFS1, Z83844.2, ZFP36L2, ZFR, ZNF704, ZNRF3, ZSWIM6

microRNA: hsa-miR-3944-3p
